pexophagy (GO:0000425)
Homo sapiens, miEAA, GO Annotations indirect mature

microRNAs (187):
hsa-miR-100-5p, hsa-miR-101-3p, hsa-miR-101-5p, hsa-miR-106a-5p, hsa-miR-106b-5p, hsa-miR-1252-3p, hsa-miR-125b-2-3p, hsa-miR-1273h-5p, hsa-miR-1279, hsa-miR-1285-3p, hsa-miR-1306-5p, hsa-miR-135a-5p, hsa-miR-135b-5p, hsa-miR-142-5p, hsa-miR-143-5p, hsa-miR-146a-5p, hsa-miR-146b-5p, hsa-miR-149-3p, hsa-miR-16-5p, hsa-miR-17-5p, hsa-miR-181a-5p, hsa-miR-181b-5p, hsa-miR-181c-5p, hsa-miR-181d-5p, hsa-miR-1827,
hsa-miR-186-3p, hsa-miR-188-3p, hsa-miR-18a-3p, hsa-miR-18a-5p, hsa-miR-18b-5p, hsa-miR-1910-3p, hsa-miR-196a-3p, hsa-miR-19b-3p, hsa-miR-203a-3p, hsa-miR-20a-5p, hsa-miR-20b-5p, hsa-miR-214-5p, hsa-miR-218-5p, hsa-miR-219b-3p, hsa-miR-22-3p, hsa-miR-223-3p, hsa-miR-24-3p, hsa-miR-2467-3p, hsa-miR-25-3p, hsa-miR-26a-5p, hsa-miR-302f, hsa-miR-3065-5p, hsa-miR-30a-5p, hsa-miR-30b-3p, hsa-miR-30b-5p,
hsa-miR-30c-1-3p, hsa-miR-30c-2-3p, hsa-miR-30c-5p, hsa-miR-30d-5p, hsa-miR-30e-5p, hsa-miR-3122, hsa-miR-3133, hsa-miR-3136-3p, hsa-miR-3144-3p, hsa-miR-3187-5p, hsa-miR-335-5p, hsa-miR-340-5p, hsa-miR-3609, hsa-miR-3612, hsa-miR-3652, hsa-miR-3681-5p, hsa-miR-3689a-3p, hsa-miR-3689b-3p, hsa-miR-3689c, hsa-miR-374a-5p, hsa-miR-376c-3p, hsa-miR-377-3p, hsa-miR-378a-5p, hsa-miR-383-3p, hsa-miR-3913-5p,
hsa-miR-3925-5p, hsa-miR-3929, hsa-miR-3974, hsa-miR-3978, hsa-miR-421, hsa-miR-423-5p, hsa-miR-4262, hsa-miR-4284, hsa-miR-4318, hsa-miR-432-5p, hsa-miR-4427, hsa-miR-4430, hsa-miR-4438, hsa-miR-4454, hsa-miR-4457, hsa-miR-4478, hsa-miR-4505, hsa-miR-450a-1-3p, hsa-miR-4537, hsa-miR-4649-3p, hsa-miR-4680-3p, hsa-miR-4695-5p, hsa-miR-4712-3p, hsa-miR-4722-5p, hsa-miR-4728-5p,
hsa-miR-4735-3p, hsa-miR-4747-3p, hsa-miR-4762-3p, hsa-miR-4768-3p, hsa-miR-4786-5p, hsa-miR-4796-3p, hsa-miR-484, hsa-miR-485-5p, hsa-miR-493-3p, hsa-miR-5007-3p, hsa-miR-5087, hsa-miR-5093, hsa-miR-513b-5p, hsa-miR-5187-3p, hsa-miR-5189-5p, hsa-miR-519d-3p, hsa-miR-520g-3p, hsa-miR-520h, hsa-miR-543, hsa-miR-548ag, hsa-miR-548ah-5p, hsa-miR-548ai, hsa-miR-548ba, hsa-miR-548e-5p, hsa-miR-5589-5p,
hsa-miR-5590-3p, hsa-miR-5693, hsa-miR-570-5p, hsa-miR-572, hsa-miR-5787, hsa-miR-6072, hsa-miR-6089, hsa-miR-612, hsa-miR-624-3p, hsa-miR-646, hsa-miR-6499-3p, hsa-miR-650, hsa-miR-6504-3p, hsa-miR-6511a-5p, hsa-miR-6513-5p, hsa-miR-6514-3p, hsa-miR-656-3p, hsa-miR-661, hsa-miR-665, hsa-miR-6741-5p, hsa-miR-6746-5p, hsa-miR-6759-3p, hsa-miR-6771-5p, hsa-miR-6776-5p, hsa-miR-6779-5p,
hsa-miR-6780a-5p, hsa-miR-6785-5p, hsa-miR-6788-5p, hsa-miR-6799-5p, hsa-miR-6808-5p, hsa-miR-6811-3p, hsa-miR-6840-3p, hsa-miR-6842-3p, hsa-miR-6847-3p, hsa-miR-6849-3p, hsa-miR-6849-5p, hsa-miR-6860, hsa-miR-6883-5p, hsa-miR-6884-5p, hsa-miR-6891-3p, hsa-miR-6893-5p, hsa-miR-7-5p, hsa-miR-7106-5p, hsa-miR-7151-3p, hsa-miR-7153-5p, hsa-miR-7155-3p, hsa-miR-7160-5p, hsa-miR-7161-3p, hsa-miR-769-5p, hsa-miR-7977,
hsa-miR-8060, hsa-miR-8069, hsa-miR-8070, hsa-miR-8074, hsa-miR-8075, hsa-miR-877-5p, hsa-miR-887-5p, hsa-miR-889-5p, hsa-miR-92a-3p, hsa-miR-93-5p, hsa-miR-939-3p, hsa-miR-940
